Organism: Homo sapiens
Source: Harmonizome dataset GAD Gene-Disease Associations
Set type: disease
Association: gene-disease associations curated from genetic association studies
Measurement: genetic association by data aggregation from genome-wide association and other genetic association studies

Genes (8):
- ARHGAP10 (Rho GTPase activating protein 10)
- CYYR1 (cysteine and tyrosine rich 1)
- F13A1 (coagulation factor XIII A chain)
- GRID1 (glutamate ionotropic receptor delta type subunit 1)
- HAPLN1 (hyaluronan and proteoglycan link protein 1)
- NALF1 (NALCN channel auxiliary factor 1)
- TBC1D5 (TBC1 domain family member 5)
- TFG (trafficking from ER to golgi regulator)

Gene set: walking
